Pain
Homo sapiens, miEAA, MNDR precursor

microRNAs (551):
hsa-let-7a-1, hsa-let-7a-2, hsa-let-7a-3, hsa-let-7b, hsa-let-7c, hsa-let-7d, hsa-let-7e, hsa-let-7f-1, hsa-let-7f-2, hsa-let-7g, hsa-let-7i, hsa-mir-1-1, hsa-mir-1-2, hsa-mir-100, hsa-mir-101-1, hsa-mir-101-2, hsa-mir-103a-1, hsa-mir-103a-2, hsa-mir-103b-1, hsa-mir-103b-2, hsa-mir-105-1, hsa-mir-105-2, hsa-mir-106a, hsa-mir-106b, hsa-mir-107,
hsa-mir-10a, hsa-mir-10b, hsa-mir-1179, hsa-mir-1180, hsa-mir-1181, hsa-mir-1183, hsa-mir-1184-1, hsa-mir-1202, hsa-mir-1207, hsa-mir-122, hsa-mir-1224, hsa-mir-1227, hsa-mir-1228, hsa-mir-1229, hsa-mir-1231, hsa-mir-1233-1, hsa-mir-1233-2, hsa-mir-1234, hsa-mir-1236, hsa-mir-124-1, hsa-mir-124-2, hsa-mir-124-3, hsa-mir-1245a, hsa-mir-1245b, hsa-mir-1246,
hsa-mir-1247, hsa-mir-1249, hsa-mir-1256, hsa-mir-1258, hsa-mir-125a, hsa-mir-125b-1, hsa-mir-125b-2, hsa-mir-126, hsa-mir-1260a, hsa-mir-1266, hsa-mir-127, hsa-mir-1271, hsa-mir-1273c, hsa-mir-1275, hsa-mir-128-1, hsa-mir-128-2, hsa-mir-1285-1, hsa-mir-1285-2, hsa-mir-1286, hsa-mir-1287, hsa-mir-129-1, hsa-mir-129-2, hsa-mir-1290, hsa-mir-1293, hsa-mir-1296,
hsa-mir-1297, hsa-mir-1299, hsa-mir-1301, hsa-mir-1302-1, hsa-mir-1302-2, hsa-mir-1302-3, hsa-mir-1302-4, hsa-mir-1302-5, hsa-mir-1302-6, hsa-mir-1302-7, hsa-mir-1302-8, hsa-mir-1303, hsa-mir-1305, hsa-mir-130a, hsa-mir-130b, hsa-mir-132, hsa-mir-1322, hsa-mir-1323, hsa-mir-133a-1, hsa-mir-133a-2, hsa-mir-134, hsa-mir-135a-1, hsa-mir-135a-2, hsa-mir-135b, hsa-mir-136,
hsa-mir-137, hsa-mir-138-1, hsa-mir-138-2, hsa-mir-139, hsa-mir-140, hsa-mir-141, hsa-mir-142, hsa-mir-143, hsa-mir-144, hsa-mir-145, hsa-mir-1469, hsa-mir-146a, hsa-mir-146b, hsa-mir-1471, hsa-mir-147a, hsa-mir-147b, hsa-mir-148a, hsa-mir-148b, hsa-mir-149, hsa-mir-150, hsa-mir-151a, hsa-mir-151b, hsa-mir-152, hsa-mir-153-1, hsa-mir-153-2,
hsa-mir-154, hsa-mir-155, hsa-mir-15a, hsa-mir-15b, hsa-mir-16-1, hsa-mir-16-2, hsa-mir-17, hsa-mir-181a-1, hsa-mir-181a-2, hsa-mir-181b-1, hsa-mir-181b-2, hsa-mir-181c, hsa-mir-181d, hsa-mir-182, hsa-mir-1827, hsa-mir-183, hsa-mir-184, hsa-mir-185, hsa-mir-186, hsa-mir-187, hsa-mir-188, hsa-mir-18a, hsa-mir-18b, hsa-mir-1909, hsa-mir-190a,
hsa-mir-190b, hsa-mir-191, hsa-mir-1915, hsa-mir-192, hsa-mir-193a, hsa-mir-193b, hsa-mir-194-1, hsa-mir-194-2, hsa-mir-195, hsa-mir-196a-1, hsa-mir-196a-2, hsa-mir-196b, hsa-mir-197, hsa-mir-1972-1, hsa-mir-198, hsa-mir-199a-1, hsa-mir-199a-2, hsa-mir-199b, hsa-mir-19a, hsa-mir-19b-1, hsa-mir-19b-2, hsa-mir-200a, hsa-mir-200b, hsa-mir-200c, hsa-mir-202,
hsa-mir-203a, hsa-mir-204, hsa-mir-205, hsa-mir-206, hsa-mir-208a, hsa-mir-208b, hsa-mir-20a, hsa-mir-20b, hsa-mir-21, hsa-mir-210, hsa-mir-211, hsa-mir-2110, hsa-mir-212, hsa-mir-214, hsa-mir-215, hsa-mir-216a, hsa-mir-216b, hsa-mir-217, hsa-mir-218-1, hsa-mir-218-2, hsa-mir-22, hsa-mir-221, hsa-mir-222, hsa-mir-223, hsa-mir-224,
hsa-mir-2355, hsa-mir-23a, hsa-mir-23b, hsa-mir-24-1, hsa-mir-24-2, hsa-mir-25, hsa-mir-26a-1, hsa-mir-26a-2, hsa-mir-26b, hsa-mir-27a, hsa-mir-27b, hsa-mir-28, hsa-mir-2861, hsa-mir-296, hsa-mir-297, hsa-mir-298, hsa-mir-299, hsa-mir-29a, hsa-mir-29b-1, hsa-mir-29b-2, hsa-mir-29c, hsa-mir-300, hsa-mir-301a, hsa-mir-301b, hsa-mir-302a,
hsa-mir-302b, hsa-mir-302c, hsa-mir-302d, hsa-mir-302e, hsa-mir-302f, hsa-mir-30a, hsa-mir-30b, hsa-mir-30c-1, hsa-mir-30c-2, hsa-mir-30d, hsa-mir-30e, hsa-mir-31, hsa-mir-3130-1, hsa-mir-3130-2, hsa-mir-3148, hsa-mir-3151, hsa-mir-3163, hsa-mir-3179-1, hsa-mir-3179-2, hsa-mir-3179-3, hsa-mir-3186, hsa-mir-3196, hsa-mir-32, hsa-mir-320a, hsa-mir-320b-1,
hsa-mir-320b-2, hsa-mir-320c-1, hsa-mir-320c-2, hsa-mir-320d-1, hsa-mir-320d-2, hsa-mir-320e, hsa-mir-323a, hsa-mir-323b, hsa-mir-324, hsa-mir-325, hsa-mir-326, hsa-mir-328, hsa-mir-329-1, hsa-mir-329-2, hsa-mir-330, hsa-mir-331, hsa-mir-335, hsa-mir-337, hsa-mir-338, hsa-mir-339, hsa-mir-33a, hsa-mir-33b, hsa-mir-340, hsa-mir-342, hsa-mir-345,
hsa-mir-346, hsa-mir-34a, hsa-mir-34b, hsa-mir-34c, hsa-mir-361, hsa-mir-362, hsa-mir-363, hsa-mir-365a, hsa-mir-365b, hsa-mir-367, hsa-mir-369, hsa-mir-370, hsa-mir-371a, hsa-mir-372, hsa-mir-373, hsa-mir-374a, hsa-mir-374b, hsa-mir-375, hsa-mir-376a-1, hsa-mir-376a-2, hsa-mir-376b, hsa-mir-376c, hsa-mir-377, hsa-mir-378a, hsa-mir-378b,
hsa-mir-378c, hsa-mir-378d-1, hsa-mir-378d-2, hsa-mir-378e, hsa-mir-378f, hsa-mir-378g, hsa-mir-378h, hsa-mir-378i, hsa-mir-379, hsa-mir-381, hsa-mir-382, hsa-mir-383, hsa-mir-384, hsa-mir-3940, hsa-mir-409, hsa-mir-410, hsa-mir-411, hsa-mir-421, hsa-mir-422a, hsa-mir-423, hsa-mir-424, hsa-mir-425, hsa-mir-4257, hsa-mir-429, hsa-mir-4306,
hsa-mir-431, hsa-mir-432, hsa-mir-433, hsa-mir-448, hsa-mir-449a, hsa-mir-449b, hsa-mir-449c, hsa-mir-450a-1, hsa-mir-450a-2, hsa-mir-450b, hsa-mir-451a, hsa-mir-451b, hsa-mir-452, hsa-mir-454, hsa-mir-455, hsa-mir-483, hsa-mir-484, hsa-mir-485, hsa-mir-486-1, hsa-mir-487a, hsa-mir-487b, hsa-mir-488, hsa-mir-489, hsa-mir-490, hsa-mir-491,
hsa-mir-492, hsa-mir-493, hsa-mir-494, hsa-mir-495, hsa-mir-497, hsa-mir-498, hsa-mir-499a, hsa-mir-499b, hsa-mir-500a, hsa-mir-500b, hsa-mir-501, hsa-mir-502, hsa-mir-503, hsa-mir-504, hsa-mir-505, hsa-mir-506, hsa-mir-507, hsa-mir-508, hsa-mir-509-1, hsa-mir-509-2, hsa-mir-509-3, hsa-mir-510, hsa-mir-511, hsa-mir-512-1, hsa-mir-512-2,
hsa-mir-513a-1, hsa-mir-513a-2, hsa-mir-513b, hsa-mir-513c, hsa-mir-514a-1, hsa-mir-514a-2, hsa-mir-514a-3, hsa-mir-515-1, hsa-mir-515-2, hsa-mir-516a-1, hsa-mir-516a-2, hsa-mir-516b-1, hsa-mir-516b-2, hsa-mir-517a, hsa-mir-517c, hsa-mir-518a-1, hsa-mir-518a-2, hsa-mir-518b, hsa-mir-518c, hsa-mir-518e, hsa-mir-518f, hsa-mir-519a-1, hsa-mir-519a-2, hsa-mir-519b, hsa-mir-519c,
hsa-mir-519d, hsa-mir-519e, hsa-mir-520a, hsa-mir-520b, hsa-mir-520c, hsa-mir-520d, hsa-mir-520e, hsa-mir-520f, hsa-mir-520g, hsa-mir-520h, hsa-mir-521-1, hsa-mir-521-2, hsa-mir-522, hsa-mir-523, hsa-mir-524, hsa-mir-525, hsa-mir-526a-1, hsa-mir-526a-2, hsa-mir-526b, hsa-mir-527, hsa-mir-532, hsa-mir-539, hsa-mir-542, hsa-mir-544a, hsa-mir-544b,
hsa-mir-545, hsa-mir-548a-1, hsa-mir-548a-2, hsa-mir-548a-3, hsa-mir-548b, hsa-mir-548c, hsa-mir-548d-1, hsa-mir-548d-2, hsa-mir-550a-1, hsa-mir-550a-2, hsa-mir-550a-3, hsa-mir-550b-1, hsa-mir-550b-2, hsa-mir-551a, hsa-mir-552, hsa-mir-557, hsa-mir-561, hsa-mir-564, hsa-mir-567, hsa-mir-569, hsa-mir-570, hsa-mir-571, hsa-mir-572, hsa-mir-574, hsa-mir-575,
hsa-mir-577, hsa-mir-582, hsa-mir-583, hsa-mir-584, hsa-mir-589, hsa-mir-590, hsa-mir-591, hsa-mir-592, hsa-mir-593, hsa-mir-595, hsa-mir-596, hsa-mir-598, hsa-mir-599, hsa-mir-600, hsa-mir-601, hsa-mir-602, hsa-mir-603, hsa-mir-605, hsa-mir-608, hsa-mir-610, hsa-mir-611, hsa-mir-612, hsa-mir-614, hsa-mir-615, hsa-mir-616,
hsa-mir-617, hsa-mir-619, hsa-mir-621, hsa-mir-622, hsa-mir-624, hsa-mir-625, hsa-mir-627, hsa-mir-628, hsa-mir-629, hsa-mir-630, hsa-mir-632, hsa-mir-633, hsa-mir-635, hsa-mir-636, hsa-mir-637, hsa-mir-638, hsa-mir-640, hsa-mir-641, hsa-mir-642a, hsa-mir-642b, hsa-mir-646, hsa-mir-647, hsa-mir-648, hsa-mir-650, hsa-mir-652,
hsa-mir-654, hsa-mir-655, hsa-mir-657, hsa-mir-658, hsa-mir-659, hsa-mir-660, hsa-mir-661, hsa-mir-662, hsa-mir-663a, hsa-mir-663b, hsa-mir-664a, hsa-mir-668, hsa-mir-671, hsa-mir-675, hsa-mir-7-1, hsa-mir-7-2, hsa-mir-7-3, hsa-mir-708, hsa-mir-711, hsa-mir-718, hsa-mir-744, hsa-mir-758, hsa-mir-760, hsa-mir-765, hsa-mir-766,
hsa-mir-767, hsa-mir-769, hsa-mir-873, hsa-mir-874, hsa-mir-885, hsa-mir-9-1, hsa-mir-9-2, hsa-mir-9-3, hsa-mir-922, hsa-mir-92a-1, hsa-mir-92a-2, hsa-mir-92b, hsa-mir-93, hsa-mir-933, hsa-mir-935, hsa-mir-938, hsa-mir-941-1, hsa-mir-941-3, hsa-mir-941-4, hsa-mir-942, hsa-mir-944, hsa-mir-95, hsa-mir-96, hsa-mir-98, hsa-mir-99a,
hsa-mir-99b
